Organism: Caenorhabditis elegans
Source: Alliance of Genome Resources disease annotations
Evidence codes: IEA electronic annotation

Associated genes (1):
- rad-54.L (DNA repair and recombination protein RAD54-like): implicated via orthology, IEA based on Rad54l (Mmu)

Further genes annotated to more specific terms (6):
- pxn-2 (Peroxidasin homolog pxn-2)
- vab-3 (Paired box protein 6 homolog)
- ceh-10 (Homeobox protein ceh-10)
- unc-30 (Homeobox domain-containing protein;Homeobox protein unc-30)
- pxn-1 (Peroxidasin homolog pxn-1)
- ZC250.2 (N-acetylgalactosaminide beta-1,3-galactosyltransferase)

Disease: sclerocornea
A corneal disease in which the cornea blends with sclera, resulting in clouding of the cornea.
Identifier: DOID:0060252
Synonyms: isolated congenital sclerocornea
Parent terms: is a corneal disease
Child terms with annotated genes: anterior segment dysgenesis (6)
